diaphragm muscle hyperplasia
Mus musculus, Mouse Genome Informatics, Mammalian Phenotype annotations of single-gene genotypes

increase in the number of normal cells in normal arrangement in the diaphragm muscle, typically resulting in increased size

Identifier: MP:0012060
Synonyms: hyperplastic diaphragm muscle
Parent terms: is a abnormal diaphragm morphology

Genes whose perturbation gives this phenotype (1):
- Kif7 (kinesin family member 7): Kif7<dda>/Kif7<dda> PMID:23650387
